GO term: voltage-gated sodium channel activity
Species: Sus scrofa
Database: Gene Ontology annotations
Description: Enables the transmembrane transfer of a sodium ion by a voltage-gated channel. A voltage-gated channel is a channel whose open state is dependent on the voltage across the membrane in which it is embedded.
Identifier: GO:0005248
Synonyms: voltage gated sodium channel activity; voltage-dependent sodium channel activity; voltage-gated sodium ion channel activity; voltage-sensitive sodium channel
Parent terms: is a sodium channel activity
Child terms with annotated genes: voltage-gated sodium channel activity involved in cardiac muscle cell action potential (4)
Aspect: molecular function
Evidence codes: IBA biological aspect of ancestor; IEA electronic annotation

Genes annotated directly: enables, IEA; IBA (6):
SCN11A, SCN2A, SCN3A, SCN4A, SCN8A, SCN9A

Genes annotated directly: enables, IEA (12):
- HCN1 (hyperpolarization activated cyclic nucleotide gated potassium channel 1)
- HCN2 (hyperpolarization activated cyclic nucleotide gated potassium and sodium channel 2)
- HCN3 (hyperpolarization activated cyclic nucleotide gated potassium channel 3)
- HCN4 (hyperpolarization activated cyclic nucleotide gated potassium channel 4)
- NALCN (sodium leak channel, non-selective)
- SCN10A (sodium voltage-gated channel alpha subunit 10)
- SCN1A (sodium voltage-gated channel alpha subunit 1)
- SCN4B (sodium voltage-gated channel beta subunit 4)
- SCN5A (sodium voltage-gated channel alpha subunit 5)
- SCN7A (sodium voltage-gated channel alpha subunit 7)
- TMEM43 (transmembrane protein 43)
- TPCN1 (two pore segment channel 1)

Genes annotated directly: enables, IBA (7):
CACNA1I, CACNA1A, CACNA1C, LOC100620627, CACNA1G, CACNA1B, CACNA1F

Further genes annotated to more specific terms (2):
SCN2B SCN3B
